Ifosfamide Action Pathway
Rattus norvegicus, PathWhiz, Enrichment Map gene sets

Identifier: PW000249
Note: members projected from human orthologs

Genes (6):
Aldh1a1, Aldh3a1, Cyp2a3, Cyp2b2, Cyp2c11, Cyp3a73
